corticospinal tract morphogenesis
Bos taurus, Gene Ontology annotations

Generation of a long process of a pyramidal cell, that carries efferent (outgoing) action potentials from the cell body in cerebral cortex layer V towards target cells in the gray matter of the spinal cord. This axonal process is a member of those that make up the corticospinal tract.

Identifier: GO:0021957
Synonyms: corticospinal tract axonogenesis; CST axonogenesis
Parent terms: is a central nervous system projection neuron axonogenesis
Aspect: biological process
Evidence codes: IEA electronic annotation

Genes annotated directly (1):
- EPHA4 (EPH receptor A4): involved in, IEA
